# mir-138

Organism: Mus musculus
Source: miEAA, miRBase Family precursor

microRNAs (2):
- mmu-mir-138-1
- mmu-mir-138-2
